Organism: Mus musculus
Source: miEAA, miRTarBase mature

microRNAs (3):
- mmu-miR-24-3p
- mmu-miR-340-5p
- mmu-miR-362-5p

microRNA set: Slc18a2
